vascular endothelial growth factor receptor 2 binding
Macaca mulatta, Gene Ontology annotations

Binding to a vascular endothelial growth factor receptor 2.

Identifier: GO:0043184
Synonyms: Flk-1 binding; kinase domain region binding; VEGF receptor 2 binding; VEGFR 2 binding
Parent terms: is a vascular endothelial growth factor receptor binding
Aspect: molecular function
Evidence codes: IBA biological aspect of ancestor; IEA electronic annotation

Genes annotated directly (2):
- CADM4 (cell adhesion molecule 4): enables, IBA
- PDCL3 (phosducin like 3): enables, IBA

Genes annotated directly: enables, IEA (6):
- DAB2IP (DAB2 interacting protein)
- CCDC88A (coiled-coil domain containing 88A)
- CDH5 (cadherin 5)
- ITGB3 (integrin subunit beta 3)
- GREM1 (gremlin 1, DAN family BMP antagonist)
- VEGFA (vascular endothelial growth factor A)
